GO term: branched-chain amino acid catabolic process
Species: Bos taurus
Database: Gene Ontology annotations
Description: The chemical reactions and pathways resulting in the breakdown of amino acids containing a branched carbon skeleton, comprising isoleucine, leucine and valine.
Identifier: GO:0009083
Synonyms: branched chain family amino acid breakdown; branched chain family amino acid catabolic process; branched chain family amino acid catabolism; branched chain family amino acid degradation
Parent terms: is a amino acid catabolic process; is a branched-chain amino acid metabolic process; is a carboxylic acid catabolic process
Child terms with annotated genes: L-isoleucine catabolic process (5); L-leucine catabolic process (4); L-valine catabolic process (6); branched-chain alpha-keto acid decarboxylation to branched-chain acyl-CoA (4)
Aspect: biological process
Evidence codes: IBA biological aspect of ancestor; IEA electronic annotation; ISS sequence or structural similarity

Genes annotated directly (7):
- SLC25A44 (solute carrier family 25 member 44): involved in, IEA
- BCKDHB (branched chain keto acid dehydrogenase E1 subunit beta): involved in, IBA
- BCKDHA (branched chain keto acid dehydrogenase E1 subunit alpha): involved in, IBA
- DLD (dihydrolipoamide dehydrogenase): involved in, IEA
- BCKDK (branched chain keto acid dehydrogenase kinase): involved in, ISS
- BCAT2 (branched chain amino acid transaminase 2): involved in, IEA
- IVD (isovaleryl-CoA dehydrogenase): involved in, ISS

Further genes annotated to more specific terms (12):
ACAD8 ACADSB ACAT1 ALDH6A1 DBT HIBADH HIBCH HMGCL HMGCLL1 HSD17B10 LOC785193 MCCC2
